# childhood pilocytic astrocytoma

Organism: Saccharomyces cerevisiae S288C
Source: Alliance of Genome Resources disease annotations
Evidence codes: IEA electronic annotation

A pilocytic astrocytoma that occurs during childhood.

Associated genes (2):
- KSS1 (mitogen-activated serine/threonine-protein kinase KSS1): marker via orthology, IEA based on MAPK1 (Hsa)
- FUS3 (mitogen-activated serine/threonine-protein kinase FUS3): marker via orthology, IEA based on MAPK1 (Hsa)

Identifier: DOID:6812
Synonyms: pediatric pilocytic astrocytoma
Parent terms: is a pilocytic astrocytoma
